Organism: Homo sapiens
Source: Harmonizome dataset DisGeNET Gene-Disease Associations
Set type: disease
Association: gene-disease associations curated from genetic association studies
Measurement: genetic association by data aggregation from genome-wide association and other genetic association studies

Genes (58):
PLIN2 KRT19 FGFR3 OVOL2 HIPK2 MKI67 APOE MMUT NRF1 LAMC2 BCL2 PLD2 SIRT1 CD40LG MIB1 PCNA CD40 MAL IL10 MMP10 MAPK1 MCM2 SLC12A9 MRC1 PTTG1
PPARGC1A CCND1 NOTCH1 IVL RMDN3 S100A4 OVOL1 AQP3 KLF4 KRT1 EGF CDKN2A TFAM DSG3 KRT10 ATF2 ITGB4 MMP13 PIK3CA CD44 MMP12 FOXP3 HSPA4 COL17A1 APOA1
TP53 TLR4 MMP7 STAT3 AHR CSK CDKN1A MAPK3

Gene set: Bowen'S Disease
Link: https://www.disgenet.org/browser/0/1/0/C0006079
